12631704-table1
Homo sapiens, Harmonizome dataset GeneSigDB Published Gene Signatures

Study: PMID:12631704
Link: http://genesigdb.org/genesigdb/signaturedetail.jsp?signatureId=12631704-table1
Set type: PubMedID
Association: gene-PubMedID associations by PubMedID of publication reporting gene signature
Measurement: association by data aggregation

Genes (477):
DEAF1, AMFR, SLC19A1, TCERG1, HPRT1, ARF4, ARHGDIB, SYK, RBM12, SORBS3, ADH1B, CYP2C9, ACLY, COL18A1, IL33R, LCN2, PDE1A, CHRNA4, GTF2F2, CYP27A1, COPB2, IFITM1, TRAM1, IL11RA, EPHX1,
ATP2A2, ARSA, USP14, COMT, E2F1, CAPN1, CYP1B1, FBXW2, ATXN3, MX1, GRSF1, SLC5A3, MVD, ALPI, MYLK, ZNF177, EIF2S1, GATA3, RARRES2, PLAT, GMFB, APOC2, IMPDH1, CHERP, MMP19,
CASP4, ODC1, LDHA, LCAT, CCT3, SNRPD1, DUSP6, CCT6A, COL1A2, SEPTIN5, PSMC2, FBLN1, TRDMT1, LFNG, AOC3, LPAR2, SPARC, STOM, KPNA3, SEPTIN7, TAF15, COL5A2, SLC7A2, AKAP12, COX7A2L,
HCFC1R1, CTSA, NSF, CHST1, DAP3, VAV2, BASP1, TNFRSF25, SOCS2, ERCC2, DNM2, ACADS, PGA3, MAPRE3, GYPE, CA4, IRX5, CAV1, LIMK1, KCNB1, HMGA1, ALDH4A1, DNAJC4, DDX17, PAH,
PTP4A1, SMPD1, DLST, TLE3, TP53I3, GALT, TPI1, RALY, CACNB3, EBNA1BP2, CDK18, GNLY, BCR, AMT, ANAPC7, TXNDC9, ADH4, CRABP1, BRF1, CPA1, GFAP, TM9SF2, ELOC, PSMC1, CCL13,
SYT5, MFGE8, TYROBP, TBXA2R, BET1, LDB2, MAP2K5, COL16A1, GLO1, UBE2C, FGF7, RPS28, GTF2H3, DYNLL1, CAV2, HFE, FXYD1, PLCB2, TFPI2, CYCS, ITPK1, YWHAE, DKC1, AHSA1, PER1,
CCIN, XRCC5, TM4SF5, ADAM9, CXCL10, SERPING1, CDK13, POMZP3, DAD1, F10, PSMD2, MB, PATJ, ACTN3, ASGR1, RTN1, HNRNPAB, ACKR1, COL7A1, CD83, SLC35A2, APOD, SRSF1, EMX1, MDH1,
CLPS, LAD1, H1-2, MFNG, SPAG11A, CAPN2, TNFRSF11B, RTCA, COMP, HOXB6, HADHA, MYO1B, SSR1, SPRR2C, MAD2L1, TNFSF13, DUSP8, FMO3, NR3C2, SH3GL1, MXD4, BNIP3, MMP17, NME1, NOVA2,
CDC123, KPNA2, ARL1, ITGAL, MT1E, TNFRSF8, TM4SF1, SPRR1B, SLC25A5, CCL19, RRM2, DTYMK, ATP1A1, PLTP, DDOST, AGA, SYNGR1, TFPI, H2AB3, MAPKAPK2, GPAA1, C1R, GATA1, ITGA3, ECH1,
SLC6A8, HCRTR1, MMP2, ING1, SULT1A4, PRSS8, PARD6A, HYAL3, NECTIN1, HNRNPA1, SEPTIN4, POU2F1, PPIL2, COPB1, EPOR, BTG2, RAC2, FBXO46, NCOR2, SLC16A2, PTGES3, STAR, SORL1, CNTN2, ADORA2B,
C5, H4C15, CRYZ, KLF6, PFKP, MAPK7, HPD, VWF, SMARCC1, RFXAP, GABRB1, JDP2, TPD52L2, EXT1, IFI30, HNMT, P4HA1, H1-0, DENND2B, RGPD6, VDAC1, AANAT, BRINP1, SF3A1, LTBP1,
SLC35B1, JUND, SMARCD2, CLDN5, TAF4, MAN2A1, PLOD2, DNAJC10, COL11A2, AMY2A, GAK, PSMD8, CELA2A, PCK2, SCNN1A, HMGB1, NR1H2, HBZ, CLEC3B, GCSH, EPS15, IRS1, PLP2, SHOX2, CLTCL1,
SOD1, SERPINA5, ADAM12, FUBP1, GJA1, TCOF1, CALR, PRDX3, INPP1, ZMYND8, NPM1, GAPDH, SERPINB9, CALM1, KRT10, DYRK2, NID2, NPFF, CA12, TH, HMGN3, KHSRP, HSP90B1, UBE2V2, VIM,
KCNAB2, EBP, SORD, GTPBP6, CACNG1, CCL25, CYC1, CLNS1A, SLC25A1, VCAM1, SERPINB2, GGT1, MARCO, LOXL2, THBS1, SCAMP3, PGK1, DLC1, AHSG, PEA15, SNRPE, HDAC2, HEXA, TIMM17A, ZNF133,
RPS29, PPIF, SNAP25, ID3, POLD1, TRAIP, NOP56, MAN2A2, GNAT1, ZER1, PFN2, LYPD1, ERF, EDNRB, IRF7, SOX4, HSPB2, PROZ, KDELR2, ATP5PB, NNMT, ACTB, CHD3, COL14A1, NRAP,
EVPL, KDELR1, AKR1C1, SOCS1, THPO, ITGAX, GAA, NDUFS4, BTF3, AGPAT1, ASGR2, ARHGEF16, SRP54, SCARB1, BTG1, RAB7A, SUMO1, RRM1, SET, IGHD, DTNB, SPATA2L, RBMS1, SAT1, NRGN,
PHF1, ISLR, FMOD, DDX21, TRPV6, EPHB2, ABCE1, LRRC23, CDK1, ARPC2, GAS6, GRN, HIF1A, CKS2, MAN2C1, UFD1, POLR2B, AKT2, CDC42EP1, CTSH, FKBP1A, ANXA5, PDGFRA, ARID5A, PXN,
TSC22D3, CRYAB, SOCS3, EPHB6, PAICS, KCNQ1, KLF1, PPY, MYBPH, CAP1, DNM1, IMPA2, MYC, ACTR1A, KPNB1, CXCL8, TAPBP, UGCG, SRSF9, REEP5, GLIPR1, CANX, POLR1C, CTSK, CGB5,
MNAT1, PWP2, S100A10, ATP5MC1, TRIM32, STMN1, EHMT2, NMT1, SH3BP2, ADM, KARS1, APP, SLC67A1, AK2, STAT1, FASN, SOX12, PTH1R, NT5E, PPP1R1A, PNP, PCNA, ARPC5, AKR1C3, TUBB4B,
ENO2, SRPRA
